# telomeric repeat DNA binding

Organism: Drosophila melanogaster
Source: Gene Ontology annotations
Aspect: molecular function
Evidence codes: IBA biological aspect of ancestor; IEA electronic annotation; IMP mutant phenotype

Any molecular function by which a gene product interacts selectively and non-covalently with a telomeric DNA repeat sequence.

Genes annotated directly (3):
- Irbp (Inverted repeat-binding protein): enables, IEA; IBA
- Ku80 (Ku80): enables, IEA; IBA
- cav (caravaggio): enables, IMP PMID:11408576; IMP PMID:12826664; IMP PMID:19181850

Genes annotated directly: enables, IBA (4):
RPA2, Smg5, Smg6, ver

Further genes annotated to more specific terms (4):
moi, rad50, RPA1, tea

Identifier: GO:0042162
Synonyms: telomeric repeat binding
Parent terms: is a sequence-specific DNA binding
Child terms with annotated genes: double-stranded telomeric DNA binding (1); single-stranded telomeric DNA binding (5)
